aboriginal
Homo sapiens, Harmonizome dataset GeneRIF Biological Term Annotations

Set type: biological term
Association: gene-biological term associations from literature-supported statements describing functions of genes
Measurement: association by literature curation

Genes (10):
APOA1, APOB, APOC3, CRP, CST3, G6PD, HLA-DRB1, HNF1A, PPARG, PSEN1
